Folic Acid
Homo sapiens, Harmonizome dataset DrugBank Drug Targets

An N-acyl-amino acid that is a form of the water-soluble vitamin B9. Its biologically active forms (tetrahydrofolate and others) are essential for nucleotide biosynthesis and homocysteine remethylation. (Chemical Entities of Biological Interest Ontology, CHEBI_27470)

Link: http://www.drugbank.ca/drugs/DB00158
Set type: drug
Association: protein-drug associations by manual literature curation
Measurement: association by literature curation

Genes (12):
ABCC11, ABCC3, ABCC4, ABCG2, CYP2E1, FOLR2, FOLR3, GGH, MTHFR, SLC22A6, SLC25A32, SLC46A1
